Organism: Homo sapiens
Source: HGNC gene groups

Members (3):
- SPTLC2
- SPTLC1
- SPTLC3

Gene group: Serine palmitoyltransferase long chain base subunits (SPTLC)
Mammalian serine palmitoyltransferase (SPT) has three core subunits: SPTLC1, SPTLC2, and SPTLC3. Whereas SPTLC1 and SPTLC2 are ubiquitously expressed, SPTLC3 expression is restricted to certain tissues only. SPTLC1 is essential for activity, whereas SPTLC2 and SPTLC3 are partly redundant but differ in their enzymatic properties. References: PMID:32576697.
Identifier: HGNC group 3603
Parent terms: subgroup of Serine palmitoyltransferase complex subunits
